Organism: Homo sapiens
Source: SMPDB, Enrichment Map gene sets

Genes (8):
- CYP3A4 (cytochrome P450 family 3 subfamily A member 4)
- ADH1B (alcohol dehydrogenase 1B (class I), beta polypeptide)
- CYP2D6 (cytochrome P450 family 2 subfamily D member 6 (gene/pseudogene))
- PTGS1 (prostaglandin-endoperoxide synthase 1)
- CYP2C9 (cytochrome P450 family 2 subfamily C member 9)
- ADH1A (alcohol dehydrogenase 1A (class I), alpha polypeptide)
- PTGS2 (prostaglandin-endoperoxide synthase 2)
- UGT1A10 (UDP glucuronosyltransferase family 1 member A10)

Pathway: Celecoxib Metabolism Pathway
Identifier: SMP0000644
